Organism: Homo sapiens
Source: Harmonizome dataset Klijn et al., Nat. Biotechnol., 2015 Cell Line Gene Expression Profiles
Set type: cell line
Association: gene-cell line associations by differential expression of gene across cell lines
Measurement: gene expression by RNA-seq

High expression (503):
QSOX1, BBS2, C1orf116, PTER, EPN1, BAG3, NLRC5, CNOT1, TMC5, TXNDC17, COQ9, MUC4, RSPRY1, AP3D1, OGFOD1, MAP2K1, GOT2, ZNF319, WNT9A, N4BP1, CD2AP, CFAP20, STK11, SBNO2, GLS,
UBAP1, ZFAND6, LOC646626, BCL10, HARS2, CTSS, FAXDC2, KRT7, OAT, AMFR, COXFA4L3, FLJ23867, FHIP1A, OCLN, CTNNA1, TK1, CA9, SGMS2, LOC100294362, THOP1, SP140L, NDUFA3, LINC00342, PRKCZ, ELF3,
RHBDL2, RNF213, MUC20, ANKRD36C, CFL1, SOAT1, PSME3IP1, LMO7, NUDT21, LPP, DIAPH1, ORC6, TENT4B, TICAM1, FZR1, ANKRD13C, CD47, SNORA50A, INAVA, NDUFS7, MIEF2, FPGT-TNNI3K, LINC01547, ZNF28, PPARD,
TSEN34, PHLPP1, SMG7-AS1, POLR2C, RDH13, PPP6R1, MVP, NUP93, RBL2, TIGD6, SCAMP4, MYO6, NAPSA, RNF126, SMG1P1, TRIM11, ZNF525, SPNS2, BRCC3, USB1, POLR3E, SPATA6L, MOCOS, NAT1, DCAF12,
IFT57, SHCBP1, PLEKHN1, UQCR11, PLEKHA6, GNA15, CACTIN, VWA5A, SNX33, KATNIP, DHDH, BRCA1, ZNF185, PEG10, HLA-J, KCNJ5-AS1, HSPBP1, CFAP263, ATP13A2, CHD9, CFLAR, KATNB1, MYO5C, TMEM259, RNF169,
IDS, MBOAT2, TRIM25, RNPEP, GNA11, HCP5, MYO5B, RRN3P3, JRKL, RAB11FIP1, EMP2, ADAT3, DOHH, PTPRH, PPP1R12C, TSPAN17, SMURF2, PITPNM3, HLA-A, TMEM51-AS1, FBXO32, ZNF761, ZNF468, CLCF1, WFDC3,
ADAM15, SLFN5, RBM47, MISP, LOC100130987, EPS8L1, CAPN2, LENG8, TMOD3, PFKFB2, BTBD2, MEX3D, EXPH5, CNOT3, LONP2, CRABP2, AFF4, CSNK2A2, PRSS54, ALDH1B1, DPP9, ZMYND15, ALDOA, HMGA1, PGM5P2,
VPS35, ALG1, EARS2, OSBPL7, CASP4, CACTIN-AS1, TBC1D10B, AKTIP, CCNO, GGA3, ST14, EEF2KMT, ZNF579, GALM, APBA3, KCTD5, TAOK2, MIGA1, PELI3, MERTK, CDC34, LTB, MTUS1, DPP9-AS1, GPX3,
GBP3, PSMB9, STAT6, FPGT, RNF40, ZNF765, IQGAP3, NDFIP1, KDM3B, NOP9, LASP1NB, KRTCAP3, OAZ1, ETV7, GALNT12, FBXO28, FAM20A, BEND7, C3orf52, SRFBP1, GINS3, LOC399491, HERC6, BAHD1, TPM3P9,
ZNF524, SNRPGP15, C10orf55, ARHGEF26, CD79A, CD274, PTAFR, MIR3614, GOLPH3L, LOC100652758, ELK3, DTX3L, FBXL2, ARF1, TJP1, HLA-H, ZNF304, PHKB, LLGL2, CLTB, YOD1, MED16, CXCL16, FGD6, ARL8A,
PFKFB3, RELA, NPEPPS, PITX1, ABHD17A, PLAT, CIAPIN1, BAIAP2, C1QL3, RNASEL, PRPF31, ZNF784, LGALS9, MRTFB, SQOR, ANKHD1, WDR18, CTBP2, MIER2, SHROOM3, SMG1P3, TMEM238, PLAU, SPOCD1, GOSR1,
TPCN1, MAP3K13, VPS37B, ANKHD1-EIF4EBP3, CGN, DAPK3, NECTIN4, PALLD, CNOT8, NFKB1, DNAH2, GIPC1, PDLIM2, RAB43, ALDH7A1, PARP14, RAB25, TMEM126B, DAZAP1, CSNK1G2, HLA-F, DUSP14, B3GNT5, METTL13, AFDN,
NOS1AP, TBC1D9B, RPL28, ZNF480, RABEP2, SNAPC5, SLC41A1, GRHL1, BROX, SLC44A4, RUSC1, FBRS, REXO1, NSDHL, SH2D3A, CFLAR-AS1, DELE1, ZNF787, LINC03040, PLD2, CD55, PML, PSMB8, GALNT18, ACP6,
ANKRD13A, BCL9L, CFAP96, GRAMD2B, NPLOC4, ITFG1, CPNE2, SMC5-DT, RAPGEF6, PDXDC1, GAK, SLX1A, UBAP2, LTC4S, HMGN2P46, FHL2, CHD2, LOC286190, IL4R, MIR3661, CORO1B, ASL, FCHO2, LMNB2, WWC1,
NCF2, B2M, TCIRG1, TRIM8, BNIP3, SLC25A5-AS1, MMP15, ACO1, LOC100268168, IBA57, ATP5F1D, LAMB3, ZBED6, PPP1R13L, SMG1P5, MICAL3, USP43, RGP1, EI24, PLGRKT, ADHFE1, HMBS, G3BP1, EVPL, PRRC2C,
TUFT1, STAP2, HGS, SGPP2, OAS3, CCDC87, HLA-DOB, SIL1, UBAP2L, HLA-G, DNTTIP1, KDM2A, THOC3, UBFD1, TNFRSF25, SH2D4A, WDR97, EXOC8, IRS1, SLX1A-SULT1A3, R3HDM4, RUFY1, NCEH1, LAMC2, CNKSR1,
RC3H1, ZDHHC9, RPL23AP64, SP100, GSDMD, SAMHD1, SLC60A1, WDR44, PPP4C, TNIP1, SCAMP2, SECTM1, CARHSP1, NUDCD2, TNFRSF11A, RFX1, SH3YL1, S100A14, CDR2, NADSYN1, F3, UBA7, BRD8, TOR1AIP2, NCAPD3,
ANXA11, CTTN, ALCAM, DAPK2, PLXNA3, TP53BP2, HOOK2, MAML1, SNX18, SLC38A7, MAML2, STK39, NLRX1, ASH1L-AS1, DPP3, PAWR, IFI27, NAGS, USF1, TSPAN3, MTAP, TAPBPL, SERPINB1, WBP2, PLS1,
D2HGDH, ZNF865, NSMCE1, CLEC16A, SYNGR2, NFIC, NDUFV1, TTLL11, SQSTM1, MACROH2A1, TIMM13, DSG2, GUK1, DNAAF19, PERM1, MET, MAP3K9, LOC729737, TIPARP-AS1, PLK1, TCOF1, ZNF672, BCL2A1, ITGB2, MAP3K21,
LENG9, PPP2R1A, RAB1B, SF3B4, TRIM17, TNFAIP3, CATSPER3, TREX2, STING1, UBQLN2, MIR4745, SLC39A1, GPD2, RANBP6, C19orf25, ACBD4, ACAD8, CLDN7, NACC1, DHX58, AP5B1, DDAH1, CNIH4, BATF2, HLA-B,
CAB39, U2AF2, TNRC6A

Low expression (489):
PEPD, H1-4, H2AC15, H3C2, SMARCD1, FAM78A, VSIG10L, TMEM260, H2BC13, H2BC11, MYO1F, THBS2, HOXA5, VASH2, ZNF695, ETV2, SBF2, MSX1, NELFCD, LINC00294, H2BC17, PRRT1, RMRP, H4C3, ABHD6,
H2AC17, RASIP1, TMEM268, ZNF175, NATD1, TMEM60, RPSAP9, SHC4, SEPTIN4, RASL11B, P2RX6, H2BC4, KCTD15, GNAZ, H4C8, RAB3IL1, SOS1-IT1, RAB8B, RASA3, ZNF318, FYN, TIGD4, MFAP3L, FGD5, SYNE3,
SMIM13, KBTBD2, TGFBR1, STK40, HOXA3, ZNF641, CCDC34, STOX1, CNBD2, FOXN3, APH1B, MRPS33, ETFB, NCBP1, ADORA2A, RPAP3, ZNF763, SLC1A4, ATP2B1, SIRT4, PCDHB13, CLIP2, RALGAPB, H2BC7, ZNF555,
LIG4, KCNAB3, C9orf78, ALMS1P1, ZNF844, LINC01140, ZBTB34, PPP4R4, ZNF77, CAMK2B, TEX10, H2BC12, MAP4K1, TMOD1, KCTD20, ADORA2A-AS1, SH2B2, GAS6-AS1, H2AC6, CPT1B, PPT1, LRFN1, CITED1, REEP1, TCP11L1,
SYNGAP1, HOXA-AS3, LOC100130219, ZBTB35, SIM2, PIPOX, NID2, TAS2R20, ZNF14, SERPINE2, MMRN2, H2AZ2, CHST5, ZNF439, CDC14A, H2BC5, ZNF697, DPH3, DENND5B, RP9, PPT2, ZFTA, ARG2, RIPOR3, ZNF326,
LOC645405, GFI1, LOC100287329, H2BC15, FLJ44635, DDX31, NT5M, ATXN7L1, PDS5B, LOC100652897, RUNDC3B, ANKRD12, TTC7B, MAP7D3, SNRNP48, BMP6, ULK4, B3GLCT, E2F3, RIOK1, USP42, TAS2R68P, TNFRSF13C, SRGAP3, DNASE1L2,
RTF2, SLC38A2, ANKRD34A, DQX1, DNAJC21, MPHOSPH9, SYNGR1, YWHAEP1, C11orf16, PTPN1, PHLDB3, TAF9B, GRAMD1B, H2AC12, TPSG1, PPP6C, TRAPPC1, H2AC13, COLGALT2, SVBP, LOC401068, POU6F1, C5orf22, TNFSF4, LOC100507547,
DCAKD, LRRC70, NRG4, AGBL5, TLN2, KDM4A-AS1, TSTD2, PLEKHO2, SLC25A15, CA5B, SIGLEC10, EPOR, PREX1, ZNF184, H3C10, HS2ST1, ZFP1, TBC1D5, RGS11, CD4, ADARB1, ERVK3-1, FHL1, NCAPG2, ACSS1,
CAPN7, ADM, CENPBD2P, H2AC11, GDAP2, TTC3, SCG2, ERCC6L2-AS1, DIRAS1, BAIAP2L2, SELENOH, DGUOK, GRIP2, PLCB1, DPM2, PRMT9, LOH12CR2, PPT2-EGFL8, C1QL1, CLN5, SFMBT1, ATP2A3, FMNL3, HACL1, HOXC6,
LRP4-AS1, PRKRA, ISCA1, PGF, SKIDA1, LYRM4, CUL4B, ACKR2, FEZ1, TRMT13, XXYLT1, GPNMB, BRSK2, PLCB4, SRD5A1, FOXN3-AS1, TNRC6C, GUSBP2, MACROD2, TNRC6B, GTF2H1, CSGALNACT2, TTYH2, ASPHD2, ATG13,
DLX1, SMIM11, ZNF17, TNIK, NEMF, PEDS1-UBE2V1, BUD23, H2BC21, DIXDC1, LAMB1, LOC100507395, CDKAL1, LPCAT3, SOCS5, YAE1, UBE2V1, SYN1, GPR180, THRA, H4C5, WHRN, RASA4B, RCOR2, MYOM1, FAM43A,
MAP3K12, LOC285074, GSTM4, CERS5, DLL3, GTF2H4, PCOLCE-AS1, DONSON, ZKSCAN4, ZKSCAN5, FZD7, COL11A2, CRACD, RASA4, LANCL2, METTL4, ATP6V1G1, OLFM2, LOC643387, CREB5, IGF2BP3, H2BC6, LOC285819, UPF3A, KANK3,
LOC100506083, YAF2, SOAT2, KIAA1549, SNX16, MEIOB, MAN1C1, TAF11, CACNA1H, LOC283588, RPN2, LIN7B, KBTBD6, ODAD4, ZNF875, MED19, PI4KAP2, RARB, ARL16, CEND1, MIR4720, PDE4D, INKA2, ID2-AS1, ST3GAL2,
TAS2R14, ERP44, CCNH, ZNF235, CARD19, ALG13, CDK5RAP2, TOR1B, CPT1C, UTP18, NDUFAF6, FAM120C, RHBDD2, DYNC1LI1, CUTA, CRELD1, ZKSCAN3, USP47, PPFIA3, ITPR2, RAP2A, GLT8D1, ZNF2, C19orf38, TFAP2E,
NEURL1, TMEM117, TSC22D1-AS1, TSPAN33, ZNF57, BBIP1, ZNF44, SLC2A6, WIPF1, PFKFB1, MYEF2, MOB3C, PRKAR2B, NUTM2A-AS1, C2, CHST12, SNHG7, ZSCAN22, PCDHB10, SPATA33, PHGDH, MT-TD, LARP6, DOCK4, GPM6B,
TMEM256-PLSCR3, ZNF410, TMEM237, HOXB9, PKDREJ, NLGN2, ABHD13, GABPA, ATP8A1, ABITRAM, JAGN1, CRLF1, TTF1, MIR1915HG, C9orf85, SLC2A12, APOE, AGTPBP1, SLC15A4, HSPBAP1, TADA3, SMAD6, MDGA1, RAPGEFL1, ZSCAN21,
PPIA, OSER1-DT, MCUR1, ARL4C, SLC5A4, CA12, LOC338667, PIWIL4, TAMALIN, ERMAP, ZNF584, RHBDL3, SF3A3, WDR48, CHSY1, TBC1D13, NUDT3, ZFP64, H2AC7, ADAMTS7, SENP3-EIF4A1, ACVR2B, RTCA, BACH1, MEIS3,
PHF7, ZNF433, BCL2, RPGR, NPAS1, PDHX, SLC4A1, BAMBI, HECW2, F2R, DPH5, SSR1, TRIM24, MAP3K1, PIGH, ZSCAN9, DNAJC14, SESN1, TMEM225B, GPD1, MAN1B1, ATP6V1B1, RBBP9, BAP1, MIR621,
TRIM13, KDM4A, VWCE, SETX, DYRK1A, RBM18, C5orf34, TMEM65, APOO, SEPTIN3, NGFR, CLIC4, VPS36, RPLP0P2, FANCC, WDR38, ZBTB21, ZBTB46, HIC1, FAM171A1, EEF1E1-BLOC1S5, HIC2, AZI2, BLOC1S5-TXNDC5, MN1,
EFNB3, TDRD3, PIGU, GATA2, ETHE1, USPL1, COL5A1, RP9P, EIF4A1, DLX2, DNAJC25, LRRC75A, SNORA31, TCEA2

Gene list: HCC78
